Organism: Gallus gallus
Source: miRDB v6.0
Method: targets predicted by MirTarget, scored from 50 to 100; a score above 80 is most likely real

Predicted targets, score 80 to 90 (18):
PREPL, NRAS, VSTM2A, DUSP27, NR5A2, GMPR2, HCFC2, MSANTD4, ADSS1, NR4A3, SMAP1, ADRA2C, RDX, RHOA, CEP170B, WDHD1, ULK2, TAB2

Predicted targets, score 90 to 100 (9):
- UHRF1BP1 (UHRF1 binding protein 1)
- IGF2BP1 (insulin like growth factor 2 mRNA binding protein 1)
- PPP3CA (protein phosphatase 3, catalytic subunit, alpha isozyme)
- GPHN (gephyrin)
- SLITRK1 (SLIT and NTRK like family member 1)
- FAM168B (family with sequence similarity 168 member B)
- NDUFB9 (NADH:ubiquinone oxidoreductase subunit B9)
- NSUN3 (NOP2/Sun RNA methyltransferase family member 3)
- DCUN1D2 (defective in cullin neddylation 1 domain containing 2)

Transcript models since retired from RefSeq, score 80 or more (14):
- XM_003641125
- XM_004941933
- XM_015277897
- XM_015277899
- XM_015287771
- XM_015287860
- XM_015287861
- XM_015287862
- XM_015287863
- XM_015287865
- XM_015287866
- XM_015287867
- XM_015287868
- XM_015291057

microRNA: gga-miR-1592
